Organism: Mus musculus
Source: Alliance of Genome Resources disease annotations
Evidence codes: IEA electronic annotation

Associated genes (10):
- Acvr1 (activin A receptor, type 1): marker via orthology, IEA based on ACVR1 (Hsa)
- Apex1 (apurinic/apyrimidinic endonuclease 1): implicated via orthology, IEA based on APEX1 (Hsa)
- Col4a2 (collagen, type IV, alpha 2): marker via orthology, IEA based on COL4A2 (Hsa)
- Erap1 (endoplasmic reticulum aminopeptidase 1): marker via orthology, IEA based on ERAP1 (Hsa)
- Gpx3 (glutathione peroxidase 3): marker via orthology, IEA based on GPX3 (Hsa)
- H19 (H19, imprinted maternally expressed transcript): implicated via orthology, IEA based on H19 (Hsa)
- Lnpep (leucyl/cystinyl aminopeptidase): marker via orthology, IEA based on LNPEP (Hsa)
- Mir155 (microRNA 155): marker via orthology, IEA based on MIR155 (Hsa)
- Mir210 (microRNA 210): marker via orthology, IEA based on MIR210 (Hsa)
- Rbp4 (retinol binding protein 4, plasma): marker via orthology, IEA based on RBP4 (Hsa)

Further genes annotated to more specific terms (6):
- Adamts13 (ADAM metallopeptidase with thrombospondin type 1 motif 13)
- Ahsp (alpha hemoglobin stabilizing protein)
- Cd40lg (CD40 ligand)
- Erbb2 (erb-b2 receptor tyrosine kinase 2)
- Fas (Fas cell surface death receptor)
- Fasl (Fas ligand)

Disease: severe pre-eclampsia
A pre-eclampsia that has symptom at least one of the following: SBP of 160mm HG or higher or DPB of 110mm HG or higher on 2 occasions at least 6 hours apart, proteinuria more than 5g in a 24-hour collection, pulmonary edema or cyanosis, oliguria, persistent headaches, epigastric pain and/or impaired liver function, thrombocytopenia, oligohydramnios, decreased fetal growth or placental abruption.
Identifier: DOID:13129
Synonyms: antepartum severe pre-eclampsia; postpartum severe pre-eclampsia; severe preeclampsia; severe pre-eclampsia, with delivery
Parent terms: is a pre-eclampsia
Child terms with annotated genes: HELLP syndrome (6)
